Gpr30
Mus musculus, miEAA, miRTarBase mature

microRNAs (2):
- mmu-miR-30e-5p
- mmu-miR-758-3p
